Organism: Rattus norvegicus
Source: Gene Ontology annotations
Aspect: molecular function
Evidence codes: IBA biological aspect of ancestor; IEA electronic annotation; ISO sequence orthology; ISS sequence or structural similarity

Genes annotated directly (2):
- Mttp (microsomal triglyceride transfer protein): enables, IEA; ISO
- Cptp (ceramide-1-phosphate transfer protein): enables, ISS; IBA; ISO

Genes annotated directly: enables, IBA (4):
- ENSRNOG00000064148
- Gltp (glycolipid transfer protein)
- Gltpd2 (glycolipid transfer protein domain containing 2)
- Plekha8 (pleckstrin homology domain containing A8)

GO term: ceramide 1-phosphate transfer activity
Removes a ceramide 1-phosphate from a membrane or a monolayer lipid particle, transports it through the aqueous phase while protected in a hydrophobic pocket, and brings it to an acceptor membrane or lipid particle.
Identifier: GO:1902388
Synonyms: ceramide 1-phosphate carrier activity
Parent terms: is a phospholipid transfer activity; is a ceramide transfer activity
